Glycogen storage disease type 2
Homo sapiens, Enrichr library Rare Diseases AutoRIF Gene Lists

Set type: genes associated with a disease
Resource: https://amp.pharm.mssm.edu/geneshot/

Genes (197):
KLF4, AGT, RHO, CD4, KIT, SLA, HP, CAD, RPE, CPT2, IL2, APOC2, TOX, ANO5, LMNA, AFM, PPARGC1A, CCN2, GABARAPL1, GYS1, SP1, CAST, SGCA, CD19, ANG,
ACVRL1, NSUN2, CTNS, POLE, GBE1, DBP, PAX7, ACTN3, NR4A1, FGG, PTGS2, TG, GYG1, VILL, SRSF4, GAA, APOD, TFEB, PERP, CA2, MAG, ICAM1, PTPRC, TNFSF13, PRKAG2,
GALNS, U2AF2, FEV, GPT, G6PC3, PRMT1, MPI, COL6A3, ACD, ATG7, VIP, IARS1, TYR, COL6A1, MIP, RAPSN, PTH, TPM3, CDK4, LTB4R, BPI, GALC, RBCK1, FOS, SFN,
MARCO, HES1, ABO, VCP, MSTN, M6PR, TTR, IGF1, BECN1, CYBB, LIF, CAPN3, CD2, CBLC, MGA, MPL, DAP, STAM, MMP3, RYR1, GPAA1, PAPPA, TERT, ACTB, AGL,
PGC, MKI67, GAN, PHKA2, LARS1, DNASE1L1, TGFB1, SLC2A4, G6PD, ADA, IGF2, PRKAB1, SMCHD1, PGM1, SRI, IGFBP3, CIC, APOB, LAMP1, CASP3, GAL, SOX2, PCNA, PIK3R4, MTM1,
GBA1, AMPD1, POMC, GBA3, BAD, OFD1, TNFSF13B, CCDC40, SGCG, REN, PREP, APOE, ADRB2, LAMP2, MAK, MAL, LAMA2, DHFR, MAP1LC3A, MYC, SACS, PHEX, BMPR2, FLNC, PRKAA1,
PRMT6, PGAM2, PAH, CCS, SMPD1, C5, RET, NPS, PI4KA, GLA, ACE, SLC37A4, PRKAA2, PRKAB2, AIFM1, CBLIF, ABR, PIP, APP, PYGM, AIF1, MSN, G6PC1, PHKG2, STBD1,
EPM2A, TNF, CARM1, COL1A2, PRKAG1, PRKAG3, YY1, NUCLEOLIN, AFP, MADD, FOXP3, MARS1, DMD, INSC, AGA, MTOR, GYG2, FH, IDUA, BOLL, IGF2R, SQSTM1
